# neuron development

Organism: Danio rerio
Source: Gene Ontology annotations
Aspect: biological process
Further genes annotated only to more specific terms: 482
Evidence codes: IBA biological aspect of ancestor; IEA electronic annotation; IGI genetic interaction; IMP mutant phenotype; ISS sequence or structural similarity

The process whose specific outcome is the progression of a neuron over time, from initial commitment of the cell to a specific fate, to the fully functional differentiated cell.

Genes annotated directly (29):
- gdf3 (growth differentiation factor 3): acts upstream of or within, IMP PMID:22613031
- lingo1b (leucine rich repeat and Ig domain containing 1b): acts upstream of or within, IMP PMID:24262204 | involved in, IBA
- dlx3b (distal-less homeobox 3b): acts upstream of or within, IGI with ZFIN:ZDB-MRPHLNO-050209-10, ZFIN:ZDB-MRPHLNO-050209-9 PMID:15581883; IGI with ZFIN:ZDB-MRPHLNO-050209-11, ZFIN:ZDB-MRPHLNO-050209-12 PMID:15581883
- vegfba (vascular endothelial growth factor Ba): acts upstream of or within, IMP PMID:26483474
- gmppb (GDP-mannose pyrophosphorylase B): acts upstream of or within, IMP PMID:35006422
- chd7 (chromodomain helicase DNA binding protein 7): involved in, IMP PMID:31051269
- zc4h2 (zinc finger, C4H2 domain containing): acts upstream of or within, IMP PMID:23623388
- kif2a (kinesin family member 2a): acts upstream of or within, IMP PMID:34404749
- pnpla6 (patatin-like phospholipase domain containing 6): acts upstream of or within, IMP PMID:22996643
- hmgn1b (high mobility group nucleosome binding domain 1b): acts upstream of or within, IMP PMID:31549395
- arxa (aristaless related homeobox a): acts upstream of or within, IMP PMID:22728160 | involved in, IBA
- phox2a (paired like homeobox 2A): acts upstream of or within, IMP PMID:10191060 | involved in, IBA
- ptf1a (pancreas associated transcription factor 1a): acts upstream of or within, IMP PMID:32928905
- tenm4 (teneurin transmembrane protein 4): involved in, ISS
- isl1a (ISL LIM homeobox 1a): acts upstream of or within, IMP PMID:22728160
- washc5 (WASH complex subunit 5): acts upstream of or within, IMP PMID:20833645
- aff3 (ALF transcription elongation factor 3): acts upstream of or within, IMP PMID:38811945
- dusp26 (dual specificity phosphatase 26): acts upstream of or within, IMP PMID:28701747
- lrsam1 (leucine rich repeat and sterile alpha motif containing 1): acts upstream of or within, IMP PMID:22012984
- dlx4b (distal-less homeobox 4b): acts upstream of or within, IGI with ZFIN:ZDB-MRPHLNO-050209-10, ZFIN:ZDB-MRPHLNO-050209-9 PMID:15581883; IGI with ZFIN:ZDB-MRPHLNO-050209-11, ZFIN:ZDB-MRPHLNO-050209-12 PMID:15581883
- prmt8b (protein arginine methyltransferase 8b): acts upstream of or within, IMP PMID:23554853
- ache (acetylcholinesterase (Yt blood group)): acts upstream of or within, IMP PMID:11753420
- adgrl1.1 (adhesion G protein-coupled receptor L1.1): acts upstream of or within, IMP PMID:22508465
- zgc:112052 (zgc:112052): acts upstream of or within, IMP PMID:33425903
- gle1 (GLE1 RNA export mediator): acts upstream of or within, IMP PMID:25343993
- fgf3 (fibroblast growth factor 3): acts upstream of or within, IGI with ZFIN:ZDB-GENO-150325-2 PMID:25478689
- mib1 (MIB E3 ubiquitin protein ligase 1): acts upstream of or within, IMP PMID:9007241
- diras1b (DIRAS family GTPase 1b): acts upstream of or within, IGI with ZFIN:ZDB-MRPHLNO-161222-1, ZFIN:ZDB-MRPHLNO-161222-2 PMID:26635085; IMP PMID:26635085
- dlc (deltaC): acts upstream of or within, IMP PMID:16125692 | involved in, IEA

Genes annotated directly: involved in, IEA (7):
atat1, jag1b, jag2a, kdm1a, notch1b, notch2, pacsin1b

Genes annotated directly: involved in, IBA (10):
alx1, alx4a, arxb, dmd, pbx1b, pbx2, pbx3a, phox2ba, prop1, sebox

Identifier: GO:0048666
Parent terms: is a cell development; part of neuron differentiation
Child terms with annotated genes: pancreatic D cell development (1); noradrenergic neuron development (1); neuron recognition (21); central nervous system neuron development (31); neuron projection development (379); neuromast hair cell development (22); photoreceptor cell development (64); neuron maturation (11); cell morphogenesis involved in neuron differentiation (281); peripheral nervous system neuron development (17); inner ear receptor cell development (33)
